Organism: Danio rerio
Source: Gene Ontology annotations
Aspect: biological process
Evidence codes: IBA biological aspect of ancestor; IEA electronic annotation; IMP mutant phenotype; ISS sequence or structural similarity

Genes annotated directly (13):
- alas2 (5'-aminolevulinate synthase 2): acts upstream of or within, IMP PMID:9806542 | involved in, ISS; IBA
- atp5if1a (ATP synthase inhibitory factor subunit 1a): acts upstream of or within, IMP PMID:23135403 | involved in, IMP PMID:23135403; IBA
- atp5if1b (ATP synthase inhibitory factor subunit 1b): involved in, ISS; IBA
- cox10: involved in, IEA
- flvcr1: involved in, IEA
- hmbsa (hydroxymethylbilane synthase a): involved in, IBA
- hmbsb (hydroxymethylbilane synthase, b): involved in, IBA
- iba57 (iron-sulfur cluster assembly factor IBA57): acts upstream of or within, IMP PMID:19656490
- isca1 (iron-sulfur cluster assembly 1): acts upstream of or within, IMP PMID:19656490
- slc22a5 (solute carrier family 22 member 5): acts upstream of or within, IMP PMID:19656490
- slc25a39 (solute carrier family 25 member 39): acts upstream of or within, IMP PMID:19656490
- tmem14ca (transmembrane protein 14Ca): acts upstream of or within, IMP PMID:19656490 | involved in, IBA
- urod (uroporphyrinogen decarboxylase): involved in, IBA

Further genes annotated to more specific terms (2):
- cox15 (cytochrome c oxidase assembly factor COX15)
- ppox (protoporphyrinogen oxidase)

GO term: heme biosynthetic process
The chemical reactions and pathways resulting in the formation of heme, any compound of iron complexed in a porphyrin (tetrapyrrole) ring, from less complex precursors.
Identifier: GO:0006783
Synonyms: haem biosynthesis; haem biosynthetic process; heme anabolism; heme biosynthesis; heme formation; heme synthesis
Parent terms: is a porphyrin-containing compound biosynthetic process; is a heme metabolic process; is a pigment biosynthetic process
Child terms with annotated genes: heme A biosynthetic process (2); heme B biosynthetic process (1)
